Immunodeficiency due to a classical component pathway complement deficiency ORPHA:169147
Homo sapiens, Enrichr library Orphanet Augmented 2021

Set type: genes associated with a disease
Resource: http://www.orphadata.org/

Genes (100):
A2M, ABCA8, ACSM5, ACVRL1, ADGRF5, ADH1B, ADORA3, ALDH1A1, ALDH2, APLNR, APOE, AQP1, C1QA, C1QB, C1QC, C1R, C1S, C2, C3, C4A, C4B, C6, C7, CCL13, CCL14,
CCL18, CCL19, CCL21, CD14, CD163, CD209, CDH5, CES1, CFB, CFH, CFI, CHI3L1, CLEC10A, CLEC14A, CLEC3B, CMKLR1, CP, CSF1R, CXCL9, CYP27A1, DCN, DPT, FAM20A, FCGR3A, FCGRT,
FHL5, FMO2, FMOD, FOLR2, FPR3, GGT5, GGTA1P, GJA4, GPNMB, GPR34, GPX3, GSN, HNMT, HSD11B1, IL1R1, ISLR, LILRB5, LYVE1, MRC1, MS4A4A, MS4A6A, MSR1, MT1M, MYH11, PDK4,
PLA2G2A, PLVAP, PODN, PTGDS, RAMP3, RARRES2, REM1, RNASE1, SEC16B, SELENOP, SERPINF1, SERPING1, SIGLEC1, SLAMF8, SLCO2B1, SPARCL1, STAB1, TMEM176A, TMEM176B, TNS1, TPSAB1, TREM2, VCAM1, VSIG4, VWF
